SPMAP1 (Homo sapiens): relations recorded in curated interaction databases

SPMAP1 interacts with FBXW8 (BioGRID) [PMID 31343991].